GO term: meiotic spindle pole
Species: Gallus gallus
Database: Gene Ontology annotations
Description: Either of the ends of a meiotic spindle, a spindle that forms as part of meiosis, where spindle microtubules are organized; usually contains a microtubule organizing center and accessory molecules, spindle microtubules and astral microtubules.
Identifier: GO:0090619
Parent terms: is a spindle pole; part of meiotic spindle
Aspect: cellular component
Evidence codes: IEA electronic annotation

Genes annotated directly (1):
- CNTRL (centriolin): located in, IEA
